Organism: Mus musculus
Source: Gene Ontology annotations
Aspect: biological process
Evidence codes: IBA biological aspect of ancestor; IC inferred by curator; IDA direct assay; IEA electronic annotation; IGI genetic interaction; IMP mutant phenotype; IPI physical interaction; ISO sequence orthology; ISS sequence or structural similarity; TAS traceable author statement

Genes annotated directly (79):
- Cacna1d: involved in, ISO; IEA
- Anxa6 (annexin A6): acts upstream of or within, IMP PMID:11919174 | involved in, IBA
- Cyp27b1 (cytochrome P450, family 27, subfamily b, polypeptide 1): acts upstream of or within, IMP PMID:12205031
- Trpv6 (transient receptor potential cation channel, subfamily V, member 6): acts upstream of or within, IDA PMID:12077127 | involved in, IEA; ISO
- Itpr3 (inositol 1,4,5-triphosphate receptor 3): acts upstream of or within, IDA PMID:15890645; IDA PMID:16014380 | involved in, IEA
- Grin1 (glutamate receptor, ionotropic, NMDA1 (zeta 1)): acts upstream of or within, IMP PMID:15576450; IDA PMID:1532151
- Cnga4 (cyclic nucleotide gated channel alpha 4): involved in, ISS; ISO
- Ppp3ca (protein phosphatase 3, catalytic subunit, alpha isoform): acts upstream of or within, IMP PMID:12660151
- Slc24a2: acts upstream of or within, IDA (occurs in neuron; occurs in cerebral cortex) PMID:16407245
- Coro1a (coronin, actin binding protein 1A): acts upstream of or within, IMP (occurs in T cell) PMID:18199416; IMP (occurs in thymocyte) PMID:18836449
- P2rx7 (purinergic receptor P2X, ligand-gated ion channel, 7): acts upstream of or within, IMP (occurs in T cell; occurs in spleen) PMID:12370338
- Cnga2 (cyclic nucleotide gated channel alpha 2): involved in, ISS; ISO
- Slc8a1: acts upstream of or within, IDA PMID:10075718; IMP PMID:12767889; TAS PMID:15336980 | involved in, IEA
- Trpa1 (transient receptor potential cation channel, subfamily A, member 1): acts upstream of or within, IDA PMID:17588549; IMP PMID:18398506
- Myb (Myb proto-oncogene, transcription factor): acts upstream of or within, IMP PMID:12660151
- Grin3a (glutamate receptor ionotropic, NMDA3A): acts upstream of or within, IMP PMID:14507892 | involved in, ISO; IEA
- Cngb1 (cyclic nucleotide gated channel beta 1): involved in, ISS; ISO
- Pkd1 (polycystin 1, transient receptor potential channel interacting): acts upstream of or within, IMP PMID:12514735 | involved in, IDA PMID:12514735; IBA; IEA; ISO
- Cacnb4: acts upstream of or within, IMP (occurs in cerebral cortex) PMID:10407181; IMP (occurs in thalamus) PMID:7595494; IMP (occurs in neocortex) PMID:7595494 | involved in, IBA; ISO; IEA
- Cav1 (caveolin 1, caveolae protein): acts upstream of or within, IMP (occurs in blood vessel endothelial cell; occurs in blood vessel endothelium) PMID:17416589
- Panx1 (pannexin 1): involved in, ISS; IEA; ISO
- P2rx4 (purinergic receptor P2X, ligand-gated ion channel 4): acts upstream of or within, IMP PMID:16327800
- Chrna4 (cholinergic receptor, nicotinic, alpha polypeptide 4): acts upstream of or within, IGI with Chrnb2 PMID:15569257 | involved in, IBA
- Atp2b1 (ATPase, Ca++ transporting, plasma membrane 1): acts upstream of or within, TAS PMID:12660151 | involved in, IEA
- Nfatc1 (nuclear factor of activated T cells, cytoplasmic, calcineurin dependent 1): acts upstream of or within, IMP PMID:12660151
- Itpr1 (inositol 1,4,5-trisphosphate receptor 1): acts upstream of or within, IDA PMID:16014380 | involved in, IEA
- Atp2a1 (ATPase, Ca++ transporting, cardiac muscle, fast twitch 1): acts upstream of or within, ISO | involved in, IEA; ISS; ISO
- Trpc7 (transient receptor potential cation channel, subfamily C, member 7): acts upstream of or within, IDA PMID:10488066
- Cacna2d3: involved in, ISO; IEA
- Prkcb (protein kinase C, beta): acts upstream of or within, IDA PMID:11880265
- Vdr (vitamin D (1,25-dihydroxyvitamin D3) receptor): acts upstream of or within, IMP PMID:11687634
- Ramp2 (receptor (calcitonin) activity modifying protein 2): involved in, ISS; IBA; ISO
- Grin2b (glutamate receptor, ionotropic, NMDA2B (epsilon 2)): acts upstream of or within, IMP PMID:12816890; IMP PMID:16045501
- Cnga1 (cyclic nucleotide gated channel alpha 1): involved in, ISS
- Cacnb3: involved in, IBA; IEA; ISO
- Atp2b2 (ATPase, Ca++ transporting, plasma membrane 2): acts upstream of or within, IMP (occurs in mammary gland) PMID:15302868; IMP (occurs in cochlear inner hair cell; occurs in utricle) PMID:17234811 | involved in, IMP PMID:17234811; IEA; ISO
- Selenon (selenoprotein N): acts upstream of or within, IMP PMID:32661288
- Cacna1c: acts upstream of or within, IMP (occurs in smooth muscle myoblast; occurs in bladder) PMID:15132976; IMP PMID:16251435; IDA PMID:7635187 | involved in, ISO
- Cysltr1 (cysteinyl leukotriene receptor 1): acts upstream of or within, IDA (occurs in T cell) PMID:16002666
- Cacna1s: acts upstream of or within, IMP PMID:10929205; IDA PMID:12954602; IMP PMID:1663002; IMP PMID:9929471 | involved in, ISO
- Cybc1 (cytochrome b 245 chaperone 1): acts upstream of or within, IMP PMID:31862710
- Camk2b: acts upstream of or within, IMP PMID:12660151 | involved in, IEA
- Cacna1a: acts upstream of or within, IMP PMID:12827191; IMP (occurs in Purkinje cell; occurs in cerebellum) PMID:9614225; IMP (occurs in Purkinje cell; occurs in cerebellum) PMID:9857013 | involved in, ISO
- Ryr2 (ryanodine receptor 2, cardiac): acts upstream of or within, IDA PMID:14593104; IPI with Psen2 PMID:16204356 | involved in, IDA PMID:10473538; IMP PMID:9628868; IEA; ISO
- Cacna1e: acts upstream of or within, IMP PMID:12827191
- Pkd2 (polycystin 2, transient receptor potential cation channel): acts upstream of or within, IMP (occurs in ciliated epithelial cell; occurs in metanephros) PMID:12514735 | involved in, IDA PMID:12514735; IDA PMID:29443690; IEA; ISO
- Cacnb1: acts upstream of or within, IMP PMID:8943043; IMP PMID:9929471 | involved in, IBA
- Camk2a: acts upstream of or within, IMP PMID:12660151 | involved in, IEA
- Ryr1 (ryanodine receptor 1, skeletal muscle): acts upstream of or within, IDA PMID:12954602 | involved in, IEA; ISO
- Trpm8 (transient receptor potential cation channel, subfamily M, member 8): acts upstream of or within, IDA PMID:17015441
- Sri (sorcin): acts upstream of or within, IPI with Psen2 PMID:16204356
- Ccl3 (C-C motif chemokine ligand 3): involved in, ISS
- Ramp3 (receptor (calcitonin) activity modifying protein 3): involved in, IBA; IEA; ISO
- Plcz1 (phospholipase C, zeta 1): acts upstream of or within, IDA PMID:12117804
- Epm2a (epilepsy, progressive myoclonic epilepsy, type 2 gene alpha): acts upstream of or within, IMP PMID:28063983
- Camk2d: acts upstream of or within, IMP PMID:12660151; IDA PMID:15652482 | involved in, IEA
- Atp2c1 (ATPase, Ca++-sequestering): involved in, IEA; ISS; ISO
- Catsper1 (cation channel, sperm associated 1): acts upstream of or within, IMP PMID:11595941 | involved in, IBA; ISO
- Chrna7 (cholinergic receptor, nicotinic, alpha polypeptide 7): acts upstream of or within, ISO | involved in, ISS; IBA; ISO; IEA
- Tmem165 (transmembrane protein 165): involved in, IMP PMID:30622138; IEA; ISO
- Atp2b4 (ATPase, Ca++ transporting, plasma membrane 4): acts upstream of or within, TAS PMID:12660151 | involved in, ISO; IEA
- Dnm1l (dynamin 1-like): acts upstream of or within, IMP PMID:28063983
- Chrnb2 (cholinergic receptor nicotinic beta 2 subunit): acts upstream of or within, IGI with Chrna4 PMID:15569257 | involved in, IBA
- Camk2g: acts upstream of or within, IMP PMID:12660151 | involved in, IEA
- Trpv5 (transient receptor potential cation channel, subfamily V, member 5): involved in, IDA PMID:15665527; IEA
- Itpr2 (inositol 1,4,5-triphosphate receptor 2): acts upstream of or within, IDA PMID:8063813 | involved in, IEA
- Grin2a (glutamate receptor, ionotropic, NMDA2A (epsilon 1)): acts upstream of or within, IMP PMID:11160454; IGI with Grin1 PMID:1374164; IMP PMID:14645471; IMP PMID:16045501
- Catsper2 (cation channel, sperm associated 2): involved in, IDA PMID:21412339; ISO
- Selenok (selenoprotein K): acts upstream of or within, IMP PMID:21220695; IMP (occurs in bone marrow macrophage) PMID:21849499
- Cacna1i: acts upstream of or within, ISO
- Cacna1b: acts upstream of or within, IMP PMID:11296258; IMP PMID:12827191 | involved in, ISO
- Trpc2 (transient receptor potential cation channel, subfamily C, member 2): acts upstream of or within, IMP PMID:11331878
- Pln (phospholamban): involved in, ISO; IEA
- Trpm7 (transient receptor potential cation channel, subfamily M, member 7): acts upstream of or within, IDA PMID:16407977 | involved in, IBA; ISO
- Ramp1 (receptor (calcitonin) activity modifying protein 1): involved in, IBA; ISO
- Trpm4 (transient receptor potential cation channel, subfamily M, member 4): acts upstream of or within, IDA PMID:12893253
- Psen2 (presenilin 2): acts upstream of or within, IPI with Sri PMID:16204356
- Cacna2d2: acts upstream of or within, IC PMID:11487633 | involved in, ISO
- Trpv1 (transient receptor potential cation channel, subfamily V, member 1): acts upstream of or within, IDA PMID:17194758; IMP PMID:17767493 | involved in, ISO

Genes annotated directly: involved in, ISO (9):
App, Cacna1h, Ccl8, Ccr1, Ccr1l1, Cdh23, Gja4, Plcg1, Trpc4

Genes annotated directly: involved in, IBA (17):
Chrna5, Chrnb3, Cacnb2, Chrne, Chrnb1, Chrna3, Htr3b, Trpm1, Trpm6, Chrna6, Chrna2, Chrnd, Chrna1, Chrnb4, Chrna9, Htr3a, Chrng

Genes annotated directly: involved in, IEA; ISO (10):
- Cacna2d1
- Ccl5 (C-C motif chemokine ligand 5)
- Atp2a2 (ATPase, Ca++ transporting, cardiac muscle, slow twitch 2)
- Calcrl (calcitonin receptor-like)
- Trpv4 (transient receptor potential cation channel, subfamily V, member 4)
- Ryr3 (ryanodine receptor 3)
- Ghitm (growth hormone inducible transmembrane protein)
- Kcnn4 (potassium intermediate/small conductance calcium-activated channel, subfamily N, member 4)
- Letm1 (leucine zipper-EF-hand containing transmembrane protein 1)
- Ccr5 (C-C motif chemokine receptor 5)

Genes annotated directly: involved in, IEA (15):
Cacng8, Cacng3, Cacng6, Cacng4, Atp2c2, Cacng5, Slc8a3, Slc30a1, Atp2a3, Cacng7, Cacng2, Slc30a10, Cacng1, Slc24a1, Slc8a2

Complexes and other annotated entities (1):
- PKD1-PKD2 Polycystin complex: involved in, IDA PMID:12514735

Further genes annotated to more specific terms (150):
Stim1, Trpc5, Slc24a3, Psen1, Tmc1, Catsper3, Plcl1, Nalcn, Gp9, Cacna1g, Ddit3, Plcb2, Pkd2l2, Trpv3, Slc24a4, Fkbp1b, Oprm1, P2rx2, Trpv2, Hrh1, Itpripl1, Glp1r, Atp13a4, Pawr, P2rx3,
Ednra, Sln, Ankrd22, Tmbim4, Atp2b3, Smdt1, Cracr2b, Slc24a5, Mcoln1, Zmpste24, Tmem65, Trpc1, Calhm2, Orai3, P2rx1, Xcl1, Scn11a, Lck, Maip1, Htr2a, Plcg2, Vdac1, Trpc6, Gck, Catsper4,
Pkd1l3, Xcr1, F2r, Faim2, Ccl21a, Gas6, Trpc3, Ptprc, Micu1, Akt1, Pkd1l1, Trdn, Plch2, Asph, Gpm6a, Mcub, Ccr7, Grin2c, Tmbim6, Cachd1, Slc25a23, Grina, Plch1, Htr2c, Pkdrej,
Cacna2d4, Ednrb, Ano9, Plcb3, Ero1a, Tmco1, Plce1, Ano6, Plcb1, Pkd1l2, Cask, Tmem38a, Bhlha15, Cacna1f, Cherp, Capstert, Trpm2, Trpm3, P2ry12, Grin3b, Kcnj8, Gp1ba, Calhm1, Drd2, Grxcr1,
Ibtk, P2rx6, Stimate, Cracr2a, Ccn2, Gp5, Edn1, Spg7, Tmem38b, Fasl, Slc8b1, Fgf2, Ccl19, Srl, Plcl2, Slc35g1, Nol3, Orai1, Opa1, Fkbp1a, Orai2, Panx3, Sec61a1, Cdk5, Slc25a25,
Stim2, Wnt3a, Micu3, Tmbim1, Ms4a1, Tmc2, Hspa9, Tpcn2, Asic1, Pkd2l1, Micu2, Grm7, Mcu, Flna, Letm2, Gp1bb, Mcur1, Ccl21b, Tmem37, Htr2b, Anxa5, Itgav, Grin2d, Ncs1, Afg3l2

GO term: calcium ion transport
The directed movement of calcium (Ca) ions into, out of or within a cell, or between cells, by means of some agent such as a transporter or pore.
Identifier: GO:0006816
Synonyms: calcium transport
Parent terms: is a metal ion transport
Child terms with annotated genes: store-operated calcium entry (10); Golgi calcium ion transport (2); sarcoplasmic reticulum calcium ion transport (14); calcium ion import (41); calcium ion transmembrane transport (210); calcium ion export (5); calcium ion import into cytosol (21)
